GO term: regulation of cell cycle process
Species: Bos taurus
Database: Gene Ontology annotations
Description: Any process that modulates a cellular process that is involved in the progression of biochemical and morphological phases and events that occur in a cell during successive cell replication or nuclear replication events.
Identifier: GO:0010564
Parent terms: is a regulation of cell cycle
Regulates: regulates cell cycle process
Child terms with annotated genes: regulation of sister chromatid cohesion (11); regulation of mitotic nuclear division (65); regulation of reciprocal meiotic recombination (4); negative regulation of cell cycle process (154); regulation of centriole-centriole cohesion (3); regulation of cytokinesis (52); regulation of DNA endoreduplication (3); regulation of cytokinetic process (4); regulation of nuclear cell cycle DNA replication (5); regulation of meiotic nuclear division (16); regulation of mitotic centrosome separation (6); regulation of centrosome cycle (35); regulation of chromosome segregation (68); regulation of attachment of spindle microtubules to kinetochore (10); regulation of G0 to G1 transition (2); positive regulation of cell cycle process (136); regulation of spindle organization (24); regulation of cell cycle phase transition (222); regulation of mitotic chromosome condensation (2); regulation of meiotic cell cycle process involved in oocyte maturation (4); regulation of centriole elongation (7); regulation of mitotic nuclear envelope disassembly (1)
Aspect: biological process
Further genes annotated only to more specific terms: 376
Evidence codes: IBA biological aspect of ancestor; IEA electronic annotation; ISS sequence or structural similarity

Genes annotated directly (4):
- INSM1 (INSM transcriptional repressor 1): involved in, IBA
- HMGA2 (high mobility group AT-hook 2): involved in, ISS
- DCUN1D3 (defective in cullin neddylation 1 domain containing 3): involved in, ISS; IEA
- USP44 (ubiquitin specific peptidase 44): involved in, IBA

Genes annotated directly: involved in, IEA (10):
A0AAF6ZDH4, A0ABI0P0X3, ATRX, E4F1, FBXW5, MYC, RPRD1B, SND1, SOX9, WAPL
